microRNA set: circBIRC6
Species: Homo sapiens
Database: miEAA, NPInter mature

microRNAs (1):
- hsa-miR-145-3p
